microRNA set: positive regulation of phospholipase C activity (GO:0010863)
Species: Rattus norvegicus
Database: miEAA, GO Annotations indirect mature

microRNAs (2):
rno-miR-34a-3p, rno-miR-214-3p
